Gene list: GOBP_SNARE_COMPLEX_ASSEMBLY
Species: Mus musculus
Database: MSigDB 2026.2.Mm, GO biological process
Description: SNARE complex assembly
Exact source: GO:0035493

Members (21):
Ankrd27, Cltrn, Lrrk2, Prrt2, Septin8, Snap25, Snca, Stx1a, Stx4a, Stxbp1, Stxbp2, Stxbp6, Tlk1, Trim9, Unc13a, Uvrag, Vamp1, Vamp2, Vamp3, Vamp4, Vamp8
